GO term: sphingosine-1-phosphate phosphatase activity
Species: Schizosaccharomyces pombe
Database: Gene Ontology annotations
Description: Catalysis of the reaction: sphingosine 1-phosphate + H2O = sphingosine + phosphate.
Identifier: GO:0042392
Synonyms: sphingosine-1-phosphate phosphohydrolase activity; SPP phosphatase activity; SPPase activity
Parent terms: is a lipid phosphatase activity
Aspect: molecular function
Evidence codes: IBA biological aspect of ancestor

Genes annotated directly (1):
- sgp1 (sphingosine-1-phosphate phosphatase): enables, IBA
